# ROS

Organism: Homo sapiens
Source: Harmonizome dataset Kinase Library Tyrosine Kinome Atlas
Set type: kinase
Association: substrate-kinase associations from high-thorughput and low-thoroughput phosphoproteomics data
Measurement: protein expression by mass spectrometry

Genes (100):
PLPPR4, GTF2F2, UNG, FBXO11, EIF3I, KMT5A, NOLC1, SYNPO2, SH2D3C, N4BP3, UBASH3A, KIF20A, CLMP, MRPS27, RFTN1, GMPPA, PRMT1, THRB, PADI2, PAFAH1B1, COPB2, GRAMD4, ESYT2, KAT2B, KCNN1,
KIF26A, SYNCRIP, STAMBPL1, ARHGAP30, SEC14L2, SEC14L3, DCTN4, MKNK1, GNL1, FCHO1, PTPRA, RALGPS2, MND1, RPL8, FKBP6, IRS4, PPP1R18, EIF1B, EIF1, NFATC1, LMTK2, INPP4B, CHERP, NAV1, ZNF143,
STAM2, CHAF1B, FXR1, PM20D2, DOCK2, PHLDB3, KAT2A, SCAF8, CKS1B, SPECC1, STK3, FAF2, ARHGEF15, TCHP, KAZN, EML4, SIPA1L1, TENM3, TRIP11, NDUFB10, CDK15, CDK14, MX2, PSMB4, JUN,
IGF2BP1, LRP4, RPS29, FKBP5, CGN, PCYOX1, CORO1C, RGS10, TNN, TRA2A, CHRNB1, TFRC, STARD13, SRP14, FAM168A, NOSIP, MID2, RAC1, LSM14B, CHRM2, ASPM, THOC2, TRPC6, RIPK1, TTC28
